OSRC2
Homo sapiens, Harmonizome dataset CCLE Cell Line Gene CNV Profiles

A immortal human kidney-derived cell line cell that has the characteristics: Renal tumor cell from a Japanese. Transplantable to nude mice. (Cell Line Ontology, CLO_0050889)

Set type: cell line
Association: gene-cell line associations by copy number variation of gene across cell lines
Measurement: copy number variation by microarray

High copy number (229):
SVIL ABHD12 NINL MCF2L ZDHHC11 GINS1 ZFP64 MSI2 RASGRF1 MIR663B ANKRD30BL SIRPA PDYN SIRPG LOC100289473 STK35 RIN2 NAA20 SCP2D1-AS1 SCP2D1 LOC100270804 LINC00652 SNRPB SNORD119 TGM6
LOC100130264 TGM3 LINC01433 PRNP ADRA1D SLC4A11 ITPA PRND PRNT PCED1A C20orf141 TMEM239 CPXM1 EBF4 LINC00851 MIR3192 DZANK1 VPS16 POLR3F RBBP9 PTPRA FLRT3 SMIM26 SEC23B DTD1
CRNKL1 OVOL2 MGME1 SLC23A2 KAT14 SNORD17 SNX5 PET117 RASSF2 ZNF343 NOP56 SNORD86 SNORA51 SNORD56 SNORD57 SNORD110 MIR1292 IDH3B TMC2 MACROD2-AS1 PCNA-AS1 PCNA TMEM230 LOC643406 LINC00658
CENPB SPEF1 CDC25B SMOX MIR103B2 MIR103A2 GFRA4 ADAM33 ATRN SIGLEC1 LINC00654 SLC24A3 DNAAF9 AP5S1 DDRGK1 LZTS3 FASTKD5 UBOX5 AVP UBOX5-AS1 OXT MRPS26 GNRH2 MAVS NDUFAF5
AMY2A BANF2 PANK2 PROKR2 ADISSP HSPA12B RNF24 GPCPD1 ESF1 BMP2 SEL1L2 BTBD3 CHGB LRRN4 TRMT6 FERMT1 CRLS1 MCM8 SHLD1 BFSP1 KIF16B HAO1 TMX4 KIZ CDS2
ISM1-AS1 ISM1 SPTLC3 JAG1 ENTPD6 DSTN RRBP1 MKKS SNAP25 LAMP5 SYNDIG1 NKX2-4 FLJ33581 SLX4IP DEFB132 LOC339593 DEFB129 VSX1 TASP1 ACSS1 LOC284798 GGTLC1 TRIB3 SOX12 ZCCHC3
INSM1 PCSK2 SIRPD ANKEF1 SNAP25-AS1 CST7 APMAP DEFB128 RALGAPA2 PYGB OTOR DEFB126 SNRPB2 NKX2-2 DEFB127 ZNF133 XRN2 TCF15 NRSN2 SLC52A3 CSNK2A1 SRXN1 TBC1D20 C20orf202 TMEM74B
NCOR1P1 CST2 CST5 RBCK1 FKBP1A SDCBP2 SDCBP2-AS1 FKBP1A-SDCBP2 SNPH NSFL1C SIRPB2 PAK5 FBXW8 TRIM5 TRIM22 PSMF1 PAX1 FAM110A ANGPT4 CST9L CST1 MIR663AHG MIR663A CFAP61 RAD21L1
LINC01432 CSTL1 CST11 CST13P SCRT2 CST9 CST3 C20orf96 NANP CST4 FAM182B SSTR4 THBD NAPB GZF1 NXT1 LINC00656 RSPO4 ZNF337 CD93 CST8 KIR2DS4 DEFB125 LOC284788 FOXA2
LINC00261 KIR3DL2 CEACAM6 SCAPER

Low copy number (69):
LINC02872, OTOF, LOC494127, JAM2, FAT2, SLC24A2, MSANTD3, RSPO2, MARCO, PPA2, LGALS9B, IMPA2, HECW2, GFUS, OXR1, CASC15, TTC7B, MAPK1, CHM, HCG4B, SMYD3, MAG, PARS2, DDC, MIR548AI,
OSBPL6, RGS6, NEUROD1, CNTN6, MYC, MIR4437, MICU3, CCZ1B, SHF, ITGA4, CERKL, RBMS3, MGLL, MIR1207, LINC00290, POU5F1B, KBTBD12, CASC8, MIR1204, MIR1206, SACK1A, MIR4663, SACK1A-AS1, TBC1D31, FBXO32,
MIR1208, MIR1205, MIR4767, C8orf76, ZHX1, ZHX1-C8orf76, LRATD2, NTAQ1, PCAT1, MIR99AHG, DERL1, DSCC1, HAS2, HAS2-AS1, ATAD2, FAM91A1, CFAP92, TATDN1, NDUFB9
